# interleukin-33 receptor activity

Organism: Mus musculus
Source: Gene Ontology annotations
Aspect: molecular function
Evidence codes: IEA electronic annotation; IMP mutant phenotype; IPI physical interaction; ISO sequence orthology

Combining with interleukin-33 and transmitting the signal from one side of the membrane to the other to initiate a change in cell activity.

Genes annotated directly (2):
- Il1rap (interleukin 1 receptor accessory protein): enables, IMP PMID:17675517
- Il1rl1 (interleukin 1 receptor-like 1): enables, IPI with Il33 (has input Il33) PMID:17623648; IEA; ISO

Identifier: GO:0002114
Synonyms: IL-33 receptor activity; IL-33R
Parent terms: is a cytokine receptor activity
